Disease: hereditary spastic paraplegia 28
Species: Caenorhabditis elegans
Database: Alliance of Genome Resources disease annotations
Description: A hereditary spastic paraplegia that has material basis in mutation in the DDHD1 gene on chromosome 14q22.
Identifier: DOID:0110779
Synonyms: autosomal recessive spastic paraplegia 28; autosomal recessive spastic paraplegia type 28; SPG28
Parent terms: is a autosomal recessive disease; is a hereditary spastic paraplegia
Evidence codes: IEA electronic annotation

Associated genes (1):
- ipla-1 (Intracellular phospholipase A1): implicated via orthology, IEA based on DDHD1 (Hsa), DDL1 (Sce)
